GO term: endoribonuclease activity, cleaving miRNA-paired mRNA
Species: Bos taurus
Database: Gene Ontology annotations
Description: Catalysis of the endonucleolytic cleavage of the mRNA in a double-stranded RNA molecule formed by the base pairing of an mRNA with an miRNA.
Identifier: GO:0090624
Parent terms: is a RNA endonuclease activity producing 5'-phosphomonoesters, hydrolytic mechanism
Aspect: molecular function
Evidence codes: IEA electronic annotation; ISS sequence or structural similarity

Genes annotated directly (2):
- AGO2 (argonaute RISC catalytic component 2): enables, IEA
- AGO3 (argonaute RISC catalytic component 3): enables, IEA; ISS
